GO term: monoterpenoid metabolic process
Species: Canis lupus familiaris
Database: Gene Ontology annotations
Description: The chemical reactions and pathways involving monoterpenoid compounds, terpenoids having a C10 skeleton.
Identifier: GO:0016098
Synonyms: monoterpenoid metabolism
Parent terms: is a terpenoid metabolic process
Aspect: biological process
Evidence codes: IEA electronic annotation

Genes annotated directly (3):
- CYP1A2 (cytochrome P450 family 1 subfamily A member 2): involved in, IEA
- CYP2D6: involved in, IEA
- CYP2E1 (cytochrome P450 family 2 subfamily E member 1): involved in, IEA
